Set: CMK115 HAEMATOPOIETIC AND LYMPHOID TISSUE
Species: Homo sapiens
Database: Enrichr library Cancer Cell Line Encyclopedia
Set type: genes highly expressed in a cancer cell line relative to other lines
Resource: https://portals.broadinstitute.org/ccle/home

Genes (260):
KLF1, HDC, AFF1, MYCT1, A1BG, KLRG1, IRAK3, RHAG, DYNLT5, NAALAD2, CRYBB2, CFAP210, ROBO2, CR1L, MEIOB, ZFAND4, LOC100505930, BTNL2, ARHGAP6, MLC1, GATA1, PRKN, NCF4, GP6, CETP,
LOC100506974, NTRK1, MORC3, BTK, GYPE, AGPAT4-IT1, SWT1, ESAM, AIF1, GUSBP5, ITM2A, TMEM91, CA1, APOBR, ICAM4, CBFA2T3, LOC340544, STON2, BMP2K, TESPA1, GLOD5, SYCP2L, LTC4S, PTGER3, AGPAT4,
ALAS2, ZNF197, LCP2, CCRL2, VSIG4, GPR85, HFM1, ADAMTS3, LTN1, CD84, SLC12A6, OTOF, MPIG6B, FAM30A, HEMGN, NAA80, ASIC4, MRPL16, GAD1, VSTM1, KCNK17, NXF3, INKA1, USP48, GYPA,
PPBP, MACO1, MS4A4A, SLC39A3, LOC91948, ITGAM, LRRC7, SOS1, P2RY1, LYL1, MTSS1, YOD1, DCAF1, ADAM18, CSF2RB, PDE6G, GYPB, HYAL3, DLK1, FREM1, MIR99AHG, LOC643201, CYTL1, LOC100506259, HBQ1,
TIPE2, CFP, HPGDS, CKM, PDZD8, TMIGD2, LOC401134, CMTM5, SON, CXXC1P1, CTNNBL1, SPTA1, LOC100507039, UTS2, SLA2, VWDE, ANKRD55, IL23R, LOC284804, CRYBB2P1, LOC100506816, STAM, SOSTDC1, RIPOR3, ARRB1,
ZNF660, FCER1A, LOC100506597, ZBTB16, DEPDC4, PECAM1, FBXL13, ZNF749, LRTM1, CTTNBP2, ANK1, LAT, SUCNR1, HEPH, LOC219731, CDH26, MATK, STXBP5, LOC151174, LMO2, THRAP3, NHEJ1, GJA4, SLC18A2, GP5,
AKAP19, STARD8, GPR65, EPB42, KCNH2, SLC10A7, LOC340074, NFE2, MYL4, GAPT, ZNF792, HCST, SPN, TMEM232, ITGA2B, TFR2, KEL, GNAS-AS1, TFEC, KIT, PRG2, LST1, PTPN5, CTSW, CD226,
HPSE2, SLC35E2A, PGBD4, UROD, LOC100506025, CLECL1, TTTY14, COL2A1, ART4, SNORA74A, RASGRP2, RAPGEF2, LINC00528, PRKCQ, MS4A2, ZKSCAN3, HBBP1, RGS18, GAB3, FAM124B, CD33, TENT5D, SAMSN1, RAB6B, ACSM3,
ALS2, ERMAP, RHCE, LOC100507392, OTP, TAS2R14, SNORD114-3, TAL1, LOC286367, ABCC4, RYR3, MCTP2, GFI1B, OBI1, GABRA1, NTN1, TIE1, PLCB2, ABCA8, LOC100506374, GCSAML, HESX1, USP15, CPA3, HBG2,
CACNA2D3, GRID1, GP1BA, MIR646HG, TUBB1, GATA2, FCER1G, GGTA1P, DACH1, RFESD, TEX15, LDB1, SELP, PEAR1, DNAAF3, RRN3P2, PLVAP, MPL, MS4A3, SIGLEC10, LOC439949, SHANK3, TYROBP, COL23A1, BACH1,
IRX1, TTC28-AS1, C14orf39, LOC100505702, MRTFA, LOC100507398, SVOPL, ZC3H11D, LOC144571, LOC731424
